Organism: Homo sapiens
Source: GTRD 20.06 (part 5 of 7)
Method: at least one ChIP-seq meta-cluster of the factor in the promoter, -1000 to +100 bp from the transcription start site

Bound genes, continued:
ZNF91, PRAMEF18, AC024619.1, ENSG00000231264, AMFR, ENSG00000230122, WDR89, MIR4727, ENSG00000230833, COX6CP13, CCDC28A-AS1, CNN2P10, ENSG00000250329, C3orf52, ENSG00000276074, LINC02848, AC015802.5, RNVU1-21, ENSG00000237499, IRS4, LOC100533852, ENSG00000256448, VDAC1P13, ENSG00000280449, AC099753.1,
CRKL, SNX30, PTK2, MIR554, HMGN1P15, ENSG00000197692, RNVU1-26, TEFM, CRYBG3, ENSG00000248705, AC103858.2, MAGEE2, RPL37A-DT, SDHAF3, ENSG00000252888, GDA, AVPR1A, IGFBP2, ENSG00000259337, DOCK11P1, SEMA3F, ACTC1, SLC30A1, CFAP221, AC073525.1,
AL359881.3, ZNF615, PPIL3, OR8J2, AC007993.2, MICB, ENSG00000229211, RPS20P23, HMGCS1, SLC11A2, CYP1A2, ASB13, FAM169BP, YTHDF1P1, AC010198.1, FAM86B3P, CCNE2, ENSG00000257302, C3orf62, TACR3, SLC4A10, BLOC1S3, BRD3OS, SNORD57, PCDH8,
LOC124900530, CHP1, SCAT1, BEST3, CTPS1, UNC13B, MCTS2, ENSG00000230183, PRUNE2, HID1, ENSG00000253633, TPRG1LP1, AC245014.1, PTCD2, SRP54, CHRDL2, ENSG00000240800, CENPU, AL357078.1, ADCY2, NEDD9, AC015712.1, ENSG00000250299, KDM8, ANXA2R-AS1,
TMEM63A, LINC00294, LINC00237, ENSG00000279201, PLD3, ENSG00000218073, MIR4289, MRO, ENSG00000258887, ENSG00000215452, TSC22D4, SSBP2, KAT7, ADAMTS1, CNN2P12, ENSG00000233915, TREML1, RASGRF2, PRKAB1, EI24P1, ESYT3, AC132872.2, CAV1, TSSK1B, CDC45,
SLC25A29, PFDN1, VPS50, ENSG00000241095, CALML5, TPSB2, EML5, SULT2B1, ENSG00000239254, LINC01607, H3P7, ERBB3, PKM, C1QL4, CD82, ERC2, LOC100288590, FSTL4, MRPL13, STYXL2, ZNF607, LOC124900609, MLLT6, ARVCF, GRAMD1B,
DNAJC19P4, RAB34, AL133240.1, ATG4C, TMEM69, AUTS2, PI4K2B, RSAD2, LINC01366, RNU4-22P, ENSG00000225580, ENSG00000182621, SPON2, BNIP3L, IGHVIII-67-3, SPACA7, SIMC1, AC010139.1, GGTA2P, ZNF81, ENSG00000226933, EXOSC9, ADGRL2, AC103764.1, PCDHGB6,
PLXDC2, ECD, SNORD58A, ENSG00000228481, CALM3, ZBED6, ZNF76, HUWE1, BCLAF1, XRN1, RPL36P11, CIT, FRMD5, BANK1, ENSG00000280454, MIR6874, DCAF15, SH2B3, PCNPP2, KRT18P7, ENSG00000280138, MIR645, ENSG00000228078, COL22A1, SLIT3,
CHCT1, AC018521.4, GNG5, XPO7, AC023906.2, ENSG00000256844, OVOL1, LOC124900370, GXYLT1, TNK2, LINC02724, ENSG00000258959, TMEM151A, LOC105372165, RPA3, SEPTIN7P2, TMEM33, ENSG00000235415, TMPRSS3, TRBV27, CCDC12, AL121895.2, SUPT6H, AP001625.2, C2CD4A,
ENSG00000223849, SPACA5, ENSG00000213148, COMMD1, IGLVV-66, APOBEC2, LINC01744, PTPA, ENSG00000133475, GCC1, MIR145, CUL7, ENSG00000264570, TSTD3, SOCS1, BUD13, ENSG00000231392, KLC1, HMGB3P16, AL121761.1, RNU5B-4P, SLC6A1, PALM3, KDM3A, WDFY3-AS2,
ENSG00000250613, RPS2P47, ENSG00000215418, RPS23P10, KIF26B, CAMK4, WIPI2, RUFY1-AS1, FSCN3, AC139493.2, CNOT1, KRT18P18, POLR2LP1, AC011379.1, NCAN, TMEM126B, PFKFB3, MIR609, AC115102.1, CRX, UBR4, BCL10, FREM1, MIR6728, FBF1,
ENSG00000231503, NFAT5, ENSG00000229948, AL355482.1, ADORA2B, ATP5MG, ENSG00000231976, ENSG00000259784, ENSG00000257885, TRGV8, ENSG00000170919, MYOF, ABCA11P, ZNF92, RPLP2P4, DNM1P17, TRIO, RNU2-30P, PLA2G2C, TBKBP1, ZNF225-AS1, ILKAP, GARRE1, RPL6P28, MSH3,
TAC4, ENSG00000203616, ADAMTSL1, FLRT3, SLC34A1, MIR6826, EID3, S100A7A, KCNQ2, GPC2, TMEM132E, RPL36P8, SOCS6, AC023511.1, RN7SKP226, MTMR2, GMFG, PARP1, GPATCH2, SLC29A3, ENSG00000279676, EBF4, ENSG00000260318, AKAP9, ENSG00000272693,
UBR1, ENSG00000217612, MYADM, ZNF253, AC139530.3, ATP6V0A1, ENSG00000225356, SNORD89, MIR6859-4, HDAC5, TUBAP9, ENSG00000279387, DDX19A, TMEM156, MPI, LINC00112, STX4, ENSG00000216723, ENSG00000224887, LINC00665, SLAIN2, ENSG00000214578, ZNF567, ARID5B, RTN4IP1P1,
LPAR5, STPG2, NCOA5LP, ENSG00000280369, RPL23A, PIN4, LAMA3, ANKS1B, CCDC57, ENSG00000253630, AP001775.2, OR3A1, SSBP1, POLE, ENSG00000225205, ENSG00000236327, TAP1, RPL36AP52, CEND1, ENSG00000235129, SLC9B1, FBXO46, HPGD, ENSG00000223118, KCNB1,
NSD3, LINC01260, POU5F1P6, DPH6-DT, ENSG00000265428, KLF5, SSTR5, UGT1A3, SMCHD1, CSGALNACT1, MIR1291, ENSG00000228430, ARHGEF28, GTF2H1, AC134312.3, LINC00922, ENSG00000244627, KMT5AP3, AMN1-AS1, HGF, HSPBAP1, NT5C, AC069213.1, LGALS2, RN7SL402P,
ING2, ENSG00000228089, MAPRE3, FO393419.2, ENSG00000233720, KDM1B, ENSG00000257539, BPIFB4, CCAR2, DNAJC28, EIF5, ENSG00000254590, RPL19P5, B4GALT2, ENSG00000234983, LOC124905170, SNORD38B, CHPF, LOC124900375, ISYNA1, TDRKH-AS1, NPPA-AS1, ST13, MOGAT2, SUSD4,
AL136984.1, SPINT1-AS1, FAM25BP, PLAAT2, SCYL2, RERE, PI4KB, LINC02930, CNIH4, ERMAP, TOP1MT, ESYT1, SEZ6, ENSG00000277544, MND1, ENSG00000226420, LOC400622, CLK1, H2BC17, ZFAND5, DLK2, TRGV7, UPF3B, MRPS11, RNU7-27P,
ENSG00000250656, KLHDC9, RBM47, ENSG00000283663, SLC45A4, HM13-AS1, ATP6V1A, ZNF212, RHOG, ENSG00000250359, SULT1A1, LCE1C, ENSG00000228242, DOCK9, RNF40, SPHK2, ENSG00000233951, RPL36P12, MAPK8IP1, SUSD1, VN1R71P, NPR3, ARHGEF5, H3P42, TRIM64FP,
PNRC2, ZNF416, PDYN, PPP1R2B, NUDT19P4, XKR4-AS1, LINC02610, CTCFL, ENSG00000249412, NUBP1, PLCD1, AL606534.1, COMMD2, AP002478.2, CCDC51, STARD13, STYX, PSMC3IP, AL139412.1, RN7SL424P, LOC105370061, NANOS3, RBM17, GPATCH4, KRT42P,
TBC1D23, SLC2A1-DT, KIAA0040, SLC28A2-AS1, NNAT, RNF14P4, ENSG00000280316, ZBTB25, LOC101929305, LOC101928796, ARIH2, ENSG00000228704, BRCC3P1, RN7SKP91, BMS1, LOC100133252, CRAT, C10orf53, CLPP, CNTNAP4, RASL10B, ENSG00000231034, MAST1, AC004461.2, LINC00652,
LILRP2, ENSG00000257818, EHD2, LARP7P4, ENSG00000278342, NELL1, RFC4, RN7SL443P, KBTBD6, SELENBP1, PFDN6, HORMAD2-AS1, GNL2, NT5DC4, ENSG00000224629, AL162464.1, OSBPL9, TIGIT, AC006003.1, RPH3AL, LINC00668, HYMAI, KRT40, AC007014.2, ZDHHC12,
NR2C2, MEST, ABRA, MIR4300HG, LINC01817, WHR1, PEPD, NAB2, ENSG00000274381, CAMKK2, LOC124909496, ENSG00000235674, SGCE, OSBPL1A, ENSG00000236713, CASD1, POLR1E, DUSP13B, EFEMP1, PRRX1, EDEM2, MCM5, ENSG00000259393, ENSG00000251215, AP001107.5,
MTCO1P54, KANSL1, AC100863.1, PLEKHF2, CIB4, HNRNPF, STT3A-AS1, NAP1L6P, ENSG00000225975, AL512488.1, AC006299.1, HMGB1P11, ELK3, CASS4, LMNB1, NELFB, IGLV7-43, DDX47, ENSG00000283229, ENSG00000246451, OR10K1, ENSG00000225170, GPR161, ENSG00000237077, MIR5704,
PDGFRA, GPR157, LINC01010, NUDC, ENSG00000281880, OSER1, ZNF418, PTPDC1, ADGRV1, ENSG00000230571, NOVA2, SNAPC4, FPGS, MCCC1, BCORL1, RECQL5, ENSG00000278218, ENSG00000166530, IRF2, SPHKAP, PTPN3, LOC101927708, PRP4K, DCTN2, LYSMD3,
SEL1L3, SDC2, SPP1, MLF2, DTWD1P1, RAB30, AKR1C1, CHMP3, ENSG00000258790, RPS2P1, ENSG00000233018, CRAMP1, MEX3D, ISLR2, EOLA1, KLHDC8A, C4orf33, PADI2, ADAMTS17, ITSN1, WDR44, WEE1, ENSG00000229671, AC010654.1, ENSG00000215311,
TSG101, LINC00240, IRS2, AC138904.3, GPX4, ENSG00000277994, RNA5SP179, NKAPD1, PPP1R11, ENSG00000280160, TUT4, ENSG00000251112, ENSG00000249014, MEIS1-AS2, ENSG00000224566, RNU6-999P, FBXW8, CLTCL1, RBL2, KRT7, AL596202.1, NEK2, CLDN4, TEX264, SERPIND1,
RCBTB2, SSBP4, ENSG00000103832, CREB3L4, DENND4B, ALDH1B1, PUM2, NDFIP1, ZNF702P, ENSG00000252438, AC244517.9, DEPDC5, CDON, THYN1, PNO1, AC013726.1, GPR78, DICER1, NKAIN2, ENSG00000279901, YIPF3, AC018557.1, AC008050.1, ENSG00000227236, ENSG00000205622,
MIR3153, ZNF630, ENSG00000266648, ENSG00000215493, GNB2, PSME2P3, CCDC69, DIPK1A, KLHL27, RBM6, SCARNA2, LINC01159, TAF1A-AS1, MIR6760, VXN, MIEF1, RNU7-170P, RNU6-235P, ENSG00000251440, ENSG00000225329, BDNF-AS, ENSG00000253683, METAP1D, PARP11, SIRT1,
MIR1293, FTMT, MIR376B, PDIA4, ENSG00000254151, LINC02519, STRN, MBD4, RRAGA, NUDT4, RNU6-120P, KRT18P38, AC010551.3, DNAAF1, SYCP1, KRT18P39, NID2, AC005096.1, OXCT1, ENSG00000253102, LINC02709, SNORD3E, NIFKP1, RN7SL775P, ENSG00000254114,
CPPED1, MIR3154, AL355490.2, COL27A1, TAP2, ENSG00000270098, TMEM132A, NRP2, SNHG5, AC105415.1, CDC26, LINC02761, GALM, HTR3A, ENSG00000220583, ENSG00000239408, OTUD6B-AS1, TMPRSS11A, RNU6-159P, C21orf91, UGT1A1, MB21D2, ENSG00000198106, ZNF519, LOC124901526,
CDC42BPB, PRPF40B, ENSG00000220483, ENTPD1, ATG4B, ENSG00000269110, RADX, LTB, NDUFB3, LRP8, SLMAP, FRG1BP, SIX5, TCP10L3, ENSG00000227864, NUP42, ENSG00000250853, NEURL1-AS1, RN7SL364P, NREPP1, ENSG00000283519, MIR889, SUGP2, LMOD3, ATOSA,
ENSG00000225264, IQCF1, ENSG00000271418, PSMA2, DMTN, BEND5, ICAM5, ZNF641, ENSG00000270598, ZSCAN9, MPPE1P2, AC007193.2, AC044873.1, HNRNPL, ENSG00000265031, CALHM4, PPID, MYCBP, FXYD4, AC022148.2, LRIG2-DT, ENSG00000280064, ENSG00000230756, MKRN1, TACC3,
ENSG00000237265, MCM7, YTHDC2, NSMCE1-DT, ENSG00000283234, CSAD, P2RX7, SCART1, FBXL14, ZNF616, MIR2116, CDIP1, IL10, ENSG00000235522, ENSG00000238058, AFG3L2, CCNB3P1, ENSG00000223973, TCP11L1, SIDT1, PABPC4L, FBXW2, SDHAP1, B3GALT5, MIR6079,
TMA7B, LITAF, PRRX2, ATXN2L, SLC37A2, AC068993.2, INTS4P1, ENSG00000267140, IGKV2D-38, ENSG00000179101, LRAT, ENSG00000225720, TMEM245, NEK5, PPWD1, APRT, MSH2, IFT74, GUSB, ENSG00000257405, TBC1D12, MTA1, CDC25C, ENSG00000224637, SLC66A3,
AL445645.1, ATP5MC1, NDUFA6-DT, SNHG3, FARSB, AC092436.3, LINC00971, ECI2-DT, LINC01395, ZNF547, BTBD19, NUCKS1, AC104662.2, RPL23P2, ENSG00000237601, SPACA3, AGAP2, CSNK1E, ANP32A, RNF26, BBS4, HLX, AC074257.1, LPCAT2, PHACTR4,
DCAF13P1, ZNF213-AS1, ENSG00000248641, ATP7A, ENSG00000213560, ENSG00000272525, ENSG00000259265, LOC124904585, ENSG00000251161, ENSG00000257935, NCLN, IGLV3-17, MYH11, ENSG00000253483, NTAN1, KRT8, PRICKLE3, SLC13A4, HOMER1, CR936218.2, LPIN3, TLCD3A, NNMT, ZHX1, SYNGR3,
BRI3BPP1, HTR3D, EIF2S1, ZNF133, PAXBP1, VWFP1, AC005332.2, KMO, COX7CP3, ENSG00000250391, ENSG00000230337, AL606468.1, SLC35F1, UXS1, CSE1L, MIR4659A, HOXA2, NFATC4, UBE2U, TSFM, ENSG00000243300, AC020743.2, ZNF207, FNDC4, ENSG00000176124,
MED7, ARF3, PTOV1-AS1, MIR196A1, ENSG00000258404, CENPL, POLR2D, MIR6811, HLA-C, SMPD1, TRMT13, ENSG00000223836, MIR486-2, ANKRD18EP, DXO, ENSG00000241529, C1S, MAFB, DLGAP1-AS4, PREP-AS1, AFTPH, ENSG00000255780, ENSG00000255016, LOC283299, KIF20B,
LENG1, CITED1, APOBEC4, RPL17, RAB31, GBP1, PRICKLE1, RN7SL72P, TOM1L2, ATP1A1, INTS3, PIK3R4, RNY3P15, STK4, AL033543.1, DCTN1, BRCC3, MEIOC, ENSG00000248711, CCDC163, CD79A, RN7SL569P, POU2F3, MIR4504, LRRC20,
GTPBP3, RPL17P39, MBTPS1, PDCD11, CPSF3, ENSG00000271666, SLC35E2B, ZNF276, AC091179.1, LDLR, TRIM33, LOC100420066, MIR6759, RNU6-135P, TTC23, OAS2, ENSG00000264150, PEMT, ENSG00000283064, IDI2, CACYBPP3, HLA-DQB2, CTSE, AC097468.3, AOPEP,
NRSN2, TUBAP14, HDLBP, ENSG00000227953, ENSG00000237363, LOC105375589, GTSE1, BRINP3, RNA5SP78, TRERF1, KIAA1671-AS1, ENSG00000223745, ENSG00000228286, SMARCC2, AC015631.1, AL358472.4, ENSG00000224988, RNU5E-4P, AC006076.1, RPL21, RNU6-475P, ENSG00000278180, COPS4, MAPK4, MIR378D2HG,
PHYHIP, ENSG00000249262, CPVL-AS2, EIF2AK3, ENSG00000274892, DNAH11, KCTD21, TGFBI, CDK2AP1, SSRP1, CAMKK1, TRBV22-1, KRTAP5-2, STPG1, ENSG00000258311, ZSCAN29, ST8SIA5, NME4, GPANK1, SNHG26, SLC37A4, DUS2, OSTM1-AS1, VGLL2, MTF1,
LINC01460, ATP6V0E1P1, PMF1, ACAP2, DDX52, ZNF248, SLC20A1, A2ML1, POLR3B, TNPO3, ZBTB35, TAS2R5, SALL4P5, RPS5P5, CD19, OSBPL7, PGBD4, RBCK1, ENSG00000250349, ENSG00000225122, F2, AC010997.5, SARS1, AL359636.1, OR2B2,
LINC02444, LNX1, ENSG00000249345, LOC105373496, DDX1, TRIM7, ENSG00000236638, PPOX, ENSG00000227725, SNX9, RN7SL551P, BEAN1, RN7SL39P, BTN2A1, MED6, DMGDH, ENSG00000149557, ENSG00000255663, TSSK2, LINC01511, AC006013.1, TCF25, MIR335, ZC3H6, ENSG00000235020,
NOP53, FBXO15, ENSG00000272281, AL592424.1, HSDL2, LINC00974, LOC100128833, MYT1L, ACTN3, PSME3, DNAJC14, MKRN3, FAM234A, ENSG00000237934, OLA1P2, ABHD12B, NACA4P, ARMC3, SPDYA, CFAP144, HJURP, GLG1, ENSG00000268581, RALBP1, KLK2,
PHYH, POLL, ENSG00000274020, ENSG00000260347, CLK3, SULT1C2P2, HS6ST3, MYMX, ENSG00000237308, LOC102723971, ENSG00000256748, ZNF160, FBXO24, AC026470.3, PRRG2, WDFY3, AC100810.3, MIR4420, MIR6739, DYNC1LI2-DT, ENSG00000198948, TMEM190, ENSG00000261886, TMED9, AC004801.5,
AC005256.1, CPLANE1, ZSWIM2, ZNF565, ALG1, TYMSP2, AC004471.1, R3HDM1, MTR, ENSG00000232943, AC063962.1, LOC100129616, DUSP11, PPP1R10P1, TAF9B, RBM4, UBE2H, ASPNAT, FHL1P1, SNRPD1, AF111169.1, ERO1A, TRIM40, ENSG00000278982, EXOC1L,
AP001476.3, OSMR, PLD1, SELENON, SPATA31A6, SMUG1, DPY19L4P2, PNPLA7, AC004771.3, AC008278.1, ZDHHC9, RPL34P24, BDH1, QARS1, HOXC11, ENSG00000275198, ARHGEF3, ATG4D, LAMTOR3, ENSG00000260622, HAO2-IT1, SCAF11, BICDL1, HLA-DQA2, MAST3,
LOC124900275, AC087190.3, ENSG00000234703, MCM3AP-AS1, ENSG00000235354, CASP2, AL135905.1, AC084082.1, ENSG00000234922, NIT1, MAX, KRT2, COASY, NGDN, ZNF155, PLBD1-AS1, MN1, ZFP42, ENSG00000275945, GLIPR1L1, PTPRS, ING1, B3GALT9, ENSG00000268790, AC123786.1,
PRXL2B, MED28-DT, BZW1, ENSG00000234016, LRRC4B, ENSG00000237863, TFDP2, C4orf36, ZFHX2, MED13L, AC022447.6, SNPH, ENSG00000213159, CARNMT1, AJUBA, ERICH6-AS1, UNC93B6, ADD2, ARRDC4, ALDH7A1P1, C6orf141, ENSG00000196951, H3C8, BATF, SCP2,
PPATP1, COMMD10, GRPEL1, MRPL24, H3C12, AL157373.2, ENSG00000234515, AC008551.1, ENSG00000227212, AC016737.1, ENSG00000228398, MIR570, ZNF236, ENSG00000236456, AC003986.1, ADAM2, ENSG00000257126, CSNK1D, KRT8P18, SH3BGRL2, AP005131.2, SDHAF1, ENSG00000257830, DRC7, GLMP,
RPL15P18, ENSG00000270604, CISTR, ENSG00000216439, CALHM3, TUT1, ANKZF1, SNORD86, ZNF385B, AP000640.1, NDRG3, ENSG00000254988, RNU6-32P, LINC02537, C2CD5, AC011510.1, ZNF692, DKK3, CHSY1, AC115618.1, H2AC7, COQ9, SHANK2, RBFA, RNU6-282P,
PSMB8, MRPS7, KRT18P12, ENSG00000272367, HNRNPMP2, ELK4, AC243773.1, CNR2, ENSG00000257611, LGR6, RLIMP2, AQR, BRI3P2, IGF2-AS, ENSG00000226756, ZNF735, ENSG00000280020, N4BP2, HLA-DOA, VIPR2, CUL9, MT1F, ZNF521, PLAG1, ENSG00000215165,
MIR1302-8, BTG1, CHN2, UBTF, ZNF134, POU2F1, MMP16, RPL21P21, AP002340.1, AL512598.1, ULK3, SH3BP5-AS1, ENSG00000270330, ENSG00000256963, NTAQ1, RPS27A, AC116348.1, KCTD10, KIAA0319, MED18, ENSG00000218617, RANBP17, ENSG00000228918, TENT5A, SPTBN2,
RNU6-769P, FKBP1C, IFT80, LRP6, CD63, RNU6-793P, SLC1A4, KAT14, LOC100421093, ENSG00000200966, ATP5PO, AL035427.1, ZNF644, MDH1, PLXNA4-AS2, LHX1, PPIAP86, C11orf97, PANK1, RTN4R, UBTD2, SELE, PDHX, DAPK2, GRN,
ENSG00000229534, INPP5B, KRTAP19-5, ENSG00000253299, MLH1, CACNB2, RASGEF1B, REEP2, ENSG00000258044, POLR1A, ENSG00000224886, ENSG00000223920, ENSG00000240050, EPM2AIP1, DCBLD1, ESPN, PLA2G4E, SEC14L1P1, PGM3, ENSG00000255666, IL2RA, ENSG00000243828, RBBP9, LY6S-AS1, KDELR1,
SPATA13, PAMR1, RPS2P53, UCHL3, ENSG00000237922, LINC01198, NEK6, APBB2, LINC01091, ENSG00000237458, ENSG00000236596, ENSG00000248676, ZFYVE16, COX10-DT, RNVU1-2A, SMAD6, ENSG00000213234, PACC1, HNRNPLL, RPS15AP14, MEGF8, LIN54, POFUT3, ZUP1, ENSG00000235021,
ENSG00000239614, SKOR1-AS1, CYP46A1, NXN, ENSG00000269054, CASZ1, UPP1, RLIMP3, RNU6-588P, PITX1-AS1, ENSG00000259358, PIPSL, PLAC9P1, BACH2, ENSG00000266448, HEXA-AS1, ENSG00000235912, AP2A1, ENSG00000224224, RPS28P8, GJB1, RNA5SP392, MAPK8, AC006449.6, AC092431.1,
GPRC5B, S100A7, ENSG00000265798, MTCH1, TRPM4, AL713866.1, ACACB, PICALM, ENSG00000278050, LINC01961, AC018926.3, SCLY, COLQ, ZNF706, ZNF546, ENSG00000251624, RNU6-1262P, NAPEPLD, ENSG00000213985, SRCAP, AC114488.3, RING1, ENSG00000258569, AL162431.1, ENSG00000189089,
ABITRAM, DDX25, ID2, AC013480.1, C22orf23, ITGA5, TPRN, ADCY5, AC127024.5, CYP4F2, AC007663.4, DHDH, ENSG00000257802, PDIA6, DEPDC1, ITPR3, EPHA10, CUL2, CAB39P1, ENSG00000231536, ENSG00000272162, GRAMD2A, ENSG00000218226, ZNF713, ENSG00000215909,
AC093821.1, ENSG00000214875, CGB2, DAXX, PKLR, HIP1R, ENSG00000261333, NAMPTP1, AGK, EPS15, TPPP, FAM86LP, PRXL2A, TESK1, PTCH2, AC104411.1, AC093206.1, ARRB2, CSF1R, HAUS5, MYH9, NELFA, VAMP7, AC009090.1, MYBPC2,
ENSG00000232370, ENSG00000213540, KCNK1, RAI14, ITGAM, RNU6-778P, LINC03066, ENSG00000204709, ARSB, ENSG00000254271, CRYGC, MIR4458HG, ENSG00000124224, FAM242A, SPATA17, ENSG00000265451, ENSG00000223825, FRAS1, B3GAT1-DT, ENSG00000258813, ZNF655, PIERCE1, AC108134.2, POC5, AL109976.1,
GNB1L, PRDM8, ENSG00000270993, ENSG00000188185, LINC01433, ENSG00000236168, RAP1A, KRT18P31, PRF1, AC009093.6, ARL8B, IGLV3-21, TRBV19, MEF2C, INTS14, PRKCE, WNT10B, CHL1-AS1, ENSG00000260658, WDHD1, SNCAIP-AS3, LINC00303, ENSG00000257800, ENSG00000234115, RPL39,
ENSG00000172799, ABCD1, CYSTM1, RPS4X, CORO1C, VTA1, ENSG00000250076, RNU4-86P, ENPP7P8, MFN2, TBC1D2, ENSG00000272869, RNU6-412P, AC007786.3, CNTN2, VWA2, OS9, CREM, PLEKHA2, ENSG00000242198, SPMIP7, SPEM1, ZDHHC16, AC106872.9, MCFD2,
ENSG00000249307, ENSG00000230373, ENSG00000254966, AC005332.4, RPL6P1, OTUD7A, NPTX2, MYOG, ASPN, FREM2, INO80E, MAZ, RPS10P9, TJP3, POLR2F, RN7SL32P, AC254633.1, BCAS1, LAMTOR5, MYF5, ENSG00000251304, PITPNM2-AS1, LINC02614, LRRC7, TMEM11-DT,
AC009133.2, ZNF813, GAS2L2, AFP, PSMD13, ZNF324B, ENSG00000269580, MIER2, MIR4508, ENSG00000227834, AC105393.1, AC012456.1, LINC00692, PXYLP1, PPP6R1, LGMN, PKNOX1, ENSG00000249808, PIK3R5-DT, PRCP, ENSG00000261316, ETV4, AKIP1, ENSG00000264029, ENSG00000232702,
ENSG00000272438, LIMS2, ENSG00000237053, AC068205.1, TTC41P, GLYATL1-AS1, AAK1, SNORD19C, CENPF, AC015878.2, KPNA2P1, PALM2AKAP2-AS1, LRRC4C, LOC124902815, VASH2, ENSG00000236343, RN7SL200P, AL022724.2, MX1, GXYLT1P5, MUC19, CORO2B, MED21, ENSG00000266946, PSMD12,
ZNF239, DCTPP1, ENSG00000218586, RCCD1, ENSG00000224032, CDC42EP4, IGLV3-32, TOP6BL, ANKDD1B, MIR1203, RARB, AC125494.1, TMEM26-AS1, RPL18AP16, ALDH7A1, ENSG00000242162, RPL15P11, ELAVL1, HMGN1P16, ACTR10, NRG4, ELOF1, TACC2, ENSG00000250332, AL139286.2,
ENSG00000278993, NAA25, EHMT2, ENSG00000225240, ENSG00000224727, LINC02192, IL18, GTF2I-AS1, CLN3, RRM2, ENSG00000238251, RCOR1, CHEK2P2, AKR1A1, AGAP11, LINC02710, KCTD3, UBR2, DEFB131B, TNRC6A, ENSG00000271309, PICART1, CATSPER2P1, ENSG00000206702, LOC100419679,
ANKH, COPS7B, ST6GALNAC2P1, SLC35F2, CCDC86P2, GTF3C2-AS1, ZNF277, PEX7, LOC644169, AL583856.2, ACKR2, MIR548Z, AC006058.3, RN7SL478P, CAD, AC009163.6, LINC02522, MAP6D1, RN7SL495P, ERICH6B, KIAA0319L, ENSG00000234379, AC002563.1, TUFM, RNU6ATAC30P,
CES2, OR2C1, ENSG00000277327, ZNF19, FAM161B, ASIC2, SARS2, APOBEC3G, PRRC2A, HAGLR, GMDS-DT, HES1, ENSG00000224144, MACF1, ENSG00000225496, UROD, ENSG00000213386, HDAC3, RAB2A, ATP6V1E1, ENSG00000180105, DHRS7B, GRID1, LOC102723878, RNU6ATAC27P,
LPIN2, STK16, LINC01856, MX2, CEP164, ITGA7, FRMPD1, ENSG00000232603, ENSG00000279114, KCNA2, TMEM86A, LINC00886, AL138916.2, RIGI, ZCCHC7, RNU6-376P, ENSG00000277108, AC245164.1, ENSG00000250753, CBX3, ENSG00000259280, ENSG00000242244, NSUN4, ZBTB9, NAB1P1,
PRDM10, IGLV2-11, AC017083.1, AL031289.1, ENSG00000226220, PGAM1, AC012339.1, AC018552.2, SENP2, TUFMP1, ENSG00000257852, ARB2A, ATF7IP, GPCPD1, ZSCAN20, PER1, DENND5A, DUSP18, PDE1B, ATP6V1C2, CCDC182, P4HA2, LOC124905092, SGMS1, TMEM250,
PANK3P1, EIF3K, ENSG00000236107, MORC2, GCN1, TMEM106B, TEN1-CDK3, LOC105374796, DHX40, MEIS2, TCERG1L, LRRC71, ENSG00000237704, HAND2-AS1, EPB41, LINC01153, SLC38A1, KRT8P19, RNA5SP301, LOC124900285, PHF8, AL358937.1, NORAD, DYM, RNU6-942P,
PLPPR1, OR13C3, MIR600HG, RFX2, PLXNC1, MORN5, FAXDC2, PSMD5, AC007566.1, ENSG00000264148, C19orf47, AL596087.3, QPCTL, NUCB2, TMEM91, ENSG00000105889, CHD3, RNU6-661P, UBAP2, HYCC2, LOC124900382, SLC2A5, COPS8-DT, RHEX, GMEB1,
FTH1P2, STOML2, DYNLL2, APMAP, WDPCP, TNFRSF10C, PTS, SMARCAD1-DT, CEP95, ZNF10, PFKFB4, LOC101929566, ENSG00000282206, LOC124900265, LOC105372348, CWC15, ENSG00000225850, RNA5SP333, LOC100128601, ENSG00000230796, AFDN, CARD14, LZTFL1, OR51I2, ENSG00000260290,
LDHAL6B, GVQW3, PRICKLE2-AS3, ALB, ENSG00000259675, BARX1, FTH1P6, PSIP1, CCDC174, MAGOHB, RNVU1-28, ENSG00000181101, LOC100506551, PPP2R3C, PAIP2, HAUS2, AC010487.3, ENSG00000256810, ENSG00000220734, BCAN-AS2, AP2M1, KRT6A, MED17, AC006974.1, LTN1,
CREB3L1, SLC38A12, RNU6-605P, TSNAX-DT, PARLP2, MYG1, NBEAL1, AC016396.2, RN7SL460P, MSI2, NDUFA3P2, ETS2, FAM3A, OSGIN2, M6PR, CCDC85C, ENSG00000258788, TRIM39, ENSG00000260549, TASL, ZC3H12D, IRF3, ENSG00000279758, MFAP3, SLC12A5,
ENSG00000233885, ENSG00000227352, CST3, RIPOR3, ENSG00000225221, NRXN2, LRBA, PRRG1, FCSK, PHAX, KLK8, GPS2P2, SYT2, TCP11L2, AC027228.2, UPK1A, BNIP3P45, DTNA, ENSG00000176343, ENSG00000232352, DNAJA2-DT, PPM1F, RNU6-951P, MKS1, FOXB2,
RARA, DGKD, ENSG00000276277, RNU6-1099P, MRPS14, SERTAD4, ABHD17C, ENDOU, NRF1, IKBKE, PEX14, AC106874.1, ENSG00000256206, RNU6-920P, AGGF1P8, FLAD1, LINC01229, ZFP36, AC100821.2, FGFR1, DENND1C, ADAT1, ENSG00000235237, ENSG00000279976, ESS2,
TMEM40, ENSG00000239455, AC011468.5, ENSG00000273189, EPS15-AS1, DNAJB6P4, AC002511.1, DIDO1, AC012065.4, BAZ2B, LINC02863, NOTCH4, ENSG00000213250, CCDC47, ZDHHC2, SNORA63, AC007029.1, MAP4K4, DYNLRB1, CRYBA1, EP300, ENSG00000250828, ENSG00000225069, LINC00942, H3P1,
AC018511.1, BMPR2, GDPD1, LMLN, ENSG00000255441, RUVBL1, ENSG00000213201, INSIG2, SFRP1, AP1S3, ENSG00000226981, RNA5SP74, ENSG00000224806, LOC100130357, CENPT, NMNAT3, ENSG00000258581, RIF1, RNA5SP143, SNHG16, AC090753.1, ENSG00000271711, ZNF200, DNAL4, MAP2,
METTL17, LOC124907725, ARK2N, LOC390846, SNRPC, ENSG00000249829, CERS5, ENSG00000213601, ENSG00000226356, ENSG00000220924, AC010551.2, HMGN1P8, PAFAH2, AL450344.2, ENSG00000239706, TRIT1, COMT, BAX, NAPG, ENSG00000283263, RNF216, STMP1, MLST8, OGDH, SP110,
LOC124902723, YAP1, ORC1, ATG101, ENSG00000279042, SREBF2, ARID1B, ENSG00000248092, C1orf116, FEV, ZNF470, ENSG00000249947, IMP3P2, NOL7, KCNAB1, ARSG, AC018731.1, SLC43A2, SOX9, LINC02525, NAA16, TTC21A, IRAG1, NAGA, ENSG00000235500,
GDPD4, PGLYRP3, SFT2D1, AL359915.1, CERCAM, FBRSL1, PTOV1, BIK, RNU6-1084P, KIAA2012, ENSG00000219891, ING3, MRPL17, ZNF317, TAOK3, MYO5B, ENSG00000218198, C1orf74, RAMAC, SNAP25, KLF11, MIR4636, IMPG1, PDGFRB, ENSG00000276680,
MIR4512, SNORD92, COPS3, SEMA4G, UBE2E1, SACK1B, ENSG00000256377, LINC01145, ENSG00000249215, PEX26, LILRA5, KDELR3, LINC02900, CTB-1I21.1, TAGLN2P2, LINC00189, ENSG00000233243, RFC1, ZNF701, NFIX, GTF3C3, AC023078.1, CACNA1G, FRMD4B, ZFP14,
ENSG00000259910, AP003174.1, BRD7P1, GPR89P, TRPC4, ZNF492, KCNK3, AC011477.2, CCDC171, AC012313.7, BPTFP1, PIGV, MRPL48, LILRA2, PPRC1, ACER1, ENSG00000243915, DSE, DNAJC25, CPB1, TIAL1, AC026202.2, HCP5, C12orf43, UBE2D2,
AC064853.1, LOC391674, TRAM2-AS1, RNU6-415P, RNA5SP491, KIF5C, ENSG00000233457, GFPT1, ERCC6L, SAMD3, ENSG00000273654, ENSG00000258012, AC103563.2, LBR, RGS20, LOC105377134, ENSG00000274520, NSD2, YES1, PACRG-AS1, PDZD7, CEP104, ENSG00000232518, AC084211.1, ENSG00000248161,
ENSG00000278647, ACE3P, ERG, CISH, DDAH2, ALPL, KPNA4P1, PXDC1, MIR607, ZDHHC13, AL359551.1, ENSG00000263709, GLUD1P3, AL162231.2, CLIC4, PTPN9, NDUFAF6, ENSG00000237833, RN7SL116P, CHCHD2, TTYH1, RPL34P12, MIR331, SPECC1L, BHLHE40,
AC006205.1, CSP2, ZNF3, ENSG00000214439, TRIB3, RPL7P13, TRIM28, NSFL1C, LDC1P, ENSG00000230964, ENSG00000266707, CREB5, IMMP2L, ENSG00000270591, KBTBD7, RPS6KC1, AL161785.3, TARDBP, ZNF800, ALKBH3, BCS1L, ENSG00000266844, ANKRD31, AC108482.1, ALG3,
CLASRP, ENSG00000231531, SF1, LINC00460, BFSP2, CIBAR1-DT, CENPCP1, OR2V2, FOXO1B, CTBS, FAS, AC009269.5, SLF1, AC005912.2, GPR162, CREBBP, ENSG00000232369, ENSG00000253669, MEX3C, SIAE, ORMDL1P1, CTNNA2, RBBP8P1, HACE1, ENSG00000235297,
NDUFB7, SPAG8, PAF1, RNA5SP296, SNORD42B, SLC16A2, AK7, ENSG00000260101, TOR1AIP2, FOXO4, ENSG00000241416, ENSG00000258256, COL6A3, PAPOLA, ACOX1, SLC2A14, ENSG00000219553, ENSG00000228948, SYTL1, AC084018.2, NONO, SERPINB5, CSGALNACT1-AS1, ENSG00000232460, GANC,
HEXD, AC002456.1, ACTN2, ENSG00000248861, SDK1, IDI2-AS1, ENSG00000251550, COLGALT2, ENSG00000250825, SNTB2, MTDHP2, HEMK2, IQCF6, RN7SL126P, PHF19, TECRP2, ZNF407, NLRP4, LIMA1, SPPL2A, MIR3913-1, ENSG00000253966, AC037487.1, TRBV11-1, ENSG00000264644,
PMS2P7, AC095057.2, RPS2P50, GSAP, KPNB1-DT, ENSG00000212717, TSEN15, ARL2, GATAD2B, NME1, MIR5087, MARCHF3, MGAT5B, ATAD3A, ENSG00000244313, ENSG00000213987, AL512791.1, TPTE2-AS1, ARHGEF1, RIMOC1, LINC02611, DMRTC2, SLC25A3P1, CNTROB, RPL7P11,
SDAD1P1, TLCD4-RWDD3, MAGI2-AS3, ENSG00000260914, B4GALNT1, TNFAIP2, ENSG00000234789, ENSG00000270754, TTLL13, ZNF283, ENSG00000270874, AIDAP2, OGFRL1, AC254629.1, CD37, TAGLN3, IGLV3-10, TMEM167B, CKAP5, GSTO2, AC126323.5, ERICH1, MASP1, CMBL, RPL18P5,
ALAS1, GABBR1, ENSG00000262651, MTND3P23, AC004584.1, TRBV5-6, AL023584.1, GPN2, ENSG00000266891, BZW2, TEX55, ENSG00000271187, NCAPG, ENSG00000250678, PROZ, ENSG00000221857, CAND1, CCND2, ENSG00000256292, KCNG4, OLFML1, SLC41A3, ENSG00000174977, ENSG00000259409, DYNC1H1,
LINC00355, CCNYL2, ORC3, MYO18B, ENSG00000249116, MTND3P25, LOC105375610, BX119904.2, SPDYE5, ENSG00000270681, TCHP, CEBPZ, TMEM8B, ENSG00000238287, LOXL2, METTL16, ASB1, HPCAL1, ENSG00000215720, WDR11-DT, NCOA6, ENSG00000256464, SLC25A44, EOLA2, BCAP29,
AL136099.1, N4BP2L2, GRK5, ARHGAP9, ARG2, ADGRG1, CHST11, AC090617.2, IL20RA, MMACHC, JCAD, CCDC181, MLLT11, CSMD2, ENSG00000253125, RYR1, TAF1, COPS5, S100PBP, ROM1, ENSG00000230080, ENSG00000272053, ENSG00000283189, GGCTP1, AL136309.4

Factor: WT1 (WT1 transcription factor)
